# B cells, Brain

Organism: Mus musculus
Source: singleCellBase
Tissue: Brain

Markers, PMID 32295886 (1):
Cd79

Markers, PMID 32999036 (5):
Cd19, Iglc3, Ms4a1, Cd79a, Jchain1

Papers: Redefining the heterogeneity of peripheral nerve cells in health and autoimmunity | Single-Cell RNA Sequencing Reveals the Diversity of the Immunological Landscape following Central Nervous System Infection by a Murine Coronavirus
